# RUNX3

Organism: Homo sapiens
Source: miEAA, TransmiR Transcription factors precursor

microRNAs (708):
hsa-mir-3181, hsa-mir-6743, hsa-mir-4315-2, hsa-mir-3143, hsa-mir-550a-1, hsa-mir-6831, hsa-mir-6769b, hsa-mir-153-1, hsa-mir-4748, hsa-mir-3925, hsa-mir-330, hsa-mir-4781, hsa-mir-6843, hsa-mir-8086, hsa-mir-548d-2, hsa-mir-1234, hsa-mir-6872, hsa-mir-6807, hsa-mir-320e, hsa-mir-3648-2, hsa-mir-22, hsa-mir-4310, hsa-mir-4641, hsa-mir-6750, hsa-let-7c,
hsa-mir-532, hsa-mir-4708, hsa-mir-24-2, hsa-mir-196a-1, hsa-mir-5091, hsa-mir-4486, hsa-mir-29b-2, hsa-mir-4729, hsa-mir-1537, hsa-mir-4723, hsa-mir-1292, hsa-mir-1255b-2, hsa-mir-1262, hsa-mir-4706, hsa-mir-4660, hsa-mir-1271, hsa-mir-6803, hsa-mir-7846, hsa-mir-597, hsa-mir-10393, hsa-mir-7-1, hsa-mir-1243, hsa-mir-17, hsa-mir-6511b-1, hsa-mir-661,
hsa-mir-12136, hsa-mir-6734, hsa-mir-5000, hsa-mir-8074, hsa-mir-6850, hsa-mir-4477b, hsa-mir-4481, hsa-mir-19a, hsa-mir-548at, hsa-mir-4489, hsa-mir-548ar, hsa-mir-8055, hsa-mir-324, hsa-mir-3157, hsa-mir-6878, hsa-mir-3121, hsa-mir-3660, hsa-mir-4270, hsa-mir-4319, hsa-mir-6860, hsa-mir-6885, hsa-mir-4738, hsa-mir-3122, hsa-mir-940, hsa-mir-4753,
hsa-mir-3202-2, hsa-mir-3200, hsa-mir-26b, hsa-mir-30e, hsa-mir-6721, hsa-mir-548j, hsa-mir-6758, hsa-mir-4308, hsa-mir-3183, hsa-mir-4260, hsa-mir-4674, hsa-mir-6884, hsa-mir-6799, hsa-mir-6776, hsa-mir-4640, hsa-mir-7856, hsa-mir-6759, hsa-mir-7152, hsa-mir-6728, hsa-mir-3913-1, hsa-mir-3173, hsa-mir-4638, hsa-mir-2861, hsa-mir-4322, hsa-mir-6516,
hsa-mir-3614, hsa-mir-6844, hsa-mir-4425, hsa-mir-10398, hsa-mir-6836, hsa-mir-4263, hsa-mir-3662, hsa-mir-7976, hsa-mir-4745, hsa-mir-6125, hsa-mir-6762, hsa-mir-191, hsa-mir-4537, hsa-mir-569, hsa-mir-4471, hsa-mir-664a, hsa-mir-4777, hsa-mir-580, hsa-mir-6079, hsa-mir-1285-1, hsa-mir-1205, hsa-mir-3136, hsa-mir-648, hsa-mir-27b, hsa-mir-6816,
hsa-mir-6849, hsa-mir-3657, hsa-mir-4761, hsa-mir-5192, hsa-mir-4733, hsa-mir-139, hsa-mir-4522, hsa-mir-99a, hsa-mir-6773, hsa-mir-575, hsa-mir-659, hsa-mir-106b, hsa-mir-6755, hsa-mir-1233-2, hsa-mir-626, hsa-mir-4755, hsa-mir-4728, hsa-mir-638, hsa-mir-6806, hsa-mir-7109, hsa-mir-1281, hsa-mir-7706, hsa-mir-4315-1, hsa-mir-6817, hsa-mir-4285,
hsa-mir-591, hsa-mir-181c, hsa-mir-198, hsa-mir-6784, hsa-mir-4767, hsa-mir-3064, hsa-mir-499a, hsa-mir-1307, hsa-mir-4530, hsa-mir-1278, hsa-mir-3714, hsa-mir-6874, hsa-mir-4801, hsa-mir-6719, hsa-mir-5696, hsa-mir-6073, hsa-mir-12126, hsa-mir-548au, hsa-mir-4256, hsa-mir-554, hsa-mir-1914, hsa-mir-491, hsa-mir-194-2, hsa-mir-6883, hsa-mir-6859-3,
hsa-mir-769, hsa-mir-5695, hsa-mir-6863, hsa-mir-922, hsa-mir-146b, hsa-mir-3926-1, hsa-mir-3151, hsa-mir-3159, hsa-mir-4504, hsa-mir-483, hsa-mir-425, hsa-mir-3138, hsa-mir-15a, hsa-mir-200c, hsa-mir-5090, hsa-mir-6529, hsa-mir-644a, hsa-mir-342, hsa-mir-6133, hsa-mir-1909, hsa-mir-548u, hsa-mir-4651, hsa-mir-6861, hsa-mir-128-1, hsa-mir-10392,
hsa-mir-1976, hsa-mir-649, hsa-mir-1304, hsa-mir-1200, hsa-mir-639, hsa-mir-6801, hsa-mir-6832, hsa-mir-5692c-2, hsa-mir-4434, hsa-mir-550b-1, hsa-mir-4265, hsa-mir-140, hsa-mir-454, hsa-mir-1915, hsa-mir-548al, hsa-mir-4278, hsa-mir-6508, hsa-mir-4474, hsa-let-7g, hsa-mir-3180-5, hsa-mir-4782, hsa-mir-4639, hsa-mir-708, hsa-mir-320a, hsa-mir-129-2,
hsa-mir-3202-1, hsa-mir-4673, hsa-mir-4646, hsa-mir-5703, hsa-mir-4750, hsa-mir-5088, hsa-mir-29c, hsa-mir-3677, hsa-mir-25, hsa-mir-6879, hsa-mir-2278, hsa-mir-5587, hsa-mir-23a, hsa-mir-6751, hsa-mir-548e, hsa-mir-581, hsa-mir-944, hsa-mir-6848, hsa-mir-92a-1, hsa-mir-3180-4, hsa-mir-766, hsa-mir-5194, hsa-mir-3945, hsa-mir-620, hsa-mir-6889,
hsa-mir-6873, hsa-mir-32, hsa-mir-4659a, hsa-let-7f-1, hsa-mir-6505, hsa-mir-6749, hsa-mir-4519, hsa-mir-3912, hsa-mir-6735, hsa-mir-1178, hsa-mir-4730, hsa-mir-761, hsa-mir-4427, hsa-mir-4659b, hsa-mir-1302-2, hsa-mir-6829, hsa-mir-2467, hsa-mir-6770-1, hsa-mir-6769a, hsa-mir-6794, hsa-mir-2277, hsa-mir-5690, hsa-mir-5094, hsa-mir-874, hsa-mir-548ag-2,
hsa-mir-6770-3, hsa-mir-4448, hsa-mir-6780b, hsa-mir-3175, hsa-mir-6891, hsa-mir-12114, hsa-mir-6813, hsa-mir-4657, hsa-mir-3199-1, hsa-mir-6081, hsa-mir-103a-1, hsa-mir-1238, hsa-mir-2110, hsa-mir-3975, hsa-mir-4707, hsa-mir-93, hsa-mir-3115, hsa-mir-1302-5, hsa-mir-548ac, hsa-mir-1236, hsa-mir-6736, hsa-mir-4703, hsa-mir-4764, hsa-mir-147b, hsa-mir-8072,
hsa-mir-151a, hsa-mir-30a, hsa-mir-188, hsa-mir-3613, hsa-mir-3192, hsa-mir-3654, hsa-mir-7106, hsa-mir-4678, hsa-mir-6830, hsa-mir-1183, hsa-mir-548d-1, hsa-mir-3190, hsa-mir-548h-2, hsa-mir-4513, hsa-mir-3655, hsa-mir-544b, hsa-mir-8082, hsa-mir-6847, hsa-mir-4433a, hsa-mir-3605, hsa-mir-492, hsa-mir-6778, hsa-mir-27a, hsa-mir-1245b, hsa-mir-4803,
hsa-mir-6756, hsa-mir-6835, hsa-mir-4515, hsa-mir-6812, hsa-mir-4505, hsa-mir-1206, hsa-mir-3180-1, hsa-mir-4446, hsa-mir-658, hsa-mir-5684, hsa-mir-5001, hsa-mir-3681, hsa-mir-3191, hsa-mir-4642, hsa-mir-3142, hsa-mir-6783, hsa-mir-548z, hsa-mir-6840, hsa-mir-181d, hsa-mir-548t, hsa-mir-4795, hsa-mir-1302-3, hsa-mir-3943, hsa-mir-4478, hsa-mir-3651,
hsa-mir-4467, hsa-mir-5697, hsa-mir-6802, hsa-mir-11399, hsa-mir-640, hsa-mir-4485, hsa-mir-12124, hsa-mir-3611, hsa-mir-6077, hsa-mir-548s, hsa-mir-5010, hsa-mir-6804, hsa-mir-6083, hsa-mir-1284, hsa-mir-6514, hsa-mir-4754, hsa-mir-23b, hsa-mir-3960, hsa-mir-5585, hsa-mir-4531, hsa-mir-943, hsa-mir-3922, hsa-mir-4514, hsa-mir-125b-2, hsa-mir-629,
hsa-mir-6068, hsa-mir-30c-1, hsa-mir-1302-11, hsa-mir-20a, hsa-mir-195, hsa-mir-4538, hsa-mir-6731, hsa-mir-4726, hsa-mir-3610, hsa-mir-6870, hsa-mir-7161, hsa-mir-548bb, hsa-mir-16-1, hsa-mir-3928, hsa-mir-6796, hsa-mir-4796, hsa-mir-6842, hsa-mir-4799, hsa-mir-10396a, hsa-mir-33a, hsa-let-7i, hsa-mir-7111, hsa-mir-1291, hsa-mir-548c, hsa-mir-4457,
hsa-mir-6866, hsa-mir-4773-1, hsa-mir-3165, hsa-mir-6881, hsa-mir-548l, hsa-mir-6515, hsa-mir-1322, hsa-mir-3130-2, hsa-mir-759, hsa-mir-107, hsa-mir-647, hsa-mir-3163, hsa-mir-3198-1, hsa-mir-641, hsa-mir-555, hsa-mir-1294, hsa-mir-4633, hsa-mir-571, hsa-mir-6513, hsa-mir-3940, hsa-mir-4784, hsa-mir-5188, hsa-mir-760, hsa-mir-4420, hsa-mir-664b,
hsa-mir-3177, hsa-mir-6826, hsa-mir-1248, hsa-mir-5009, hsa-mir-18a, hsa-mir-548o, hsa-mir-1226, hsa-mir-4751, hsa-mir-4539, hsa-mir-4727, hsa-mir-6766, hsa-mir-3652, hsa-mir-223, hsa-mir-4687, hsa-mir-4736, hsa-mir-5700, hsa-mir-5092, hsa-mir-3972, hsa-mir-4779, hsa-mir-1184-1, hsa-mir-1233-1, hsa-mir-568, hsa-mir-6828, hsa-mir-942, hsa-mir-4437,
hsa-mir-6855, hsa-mir-3529, hsa-mir-621, hsa-mir-10395, hsa-mir-937, hsa-mir-6864, hsa-mir-6871, hsa-mir-155, hsa-mir-4444-1, hsa-mir-423, hsa-mir-6797, hsa-mir-6818, hsa-mir-3942, hsa-mir-4793, hsa-mir-6793, hsa-mir-4517, hsa-let-7a-1, hsa-mir-4453, hsa-mir-1204, hsa-mir-548aa-2, hsa-mir-5706, hsa-mir-1296, hsa-mir-148b, hsa-mir-4680, hsa-mir-422a,
hsa-mir-6781, hsa-mir-6511a-1, hsa-mir-1825, hsa-mir-5087, hsa-mir-3124, hsa-mir-34a, hsa-mir-4721, hsa-mir-4435-1, hsa-mir-632, hsa-mir-5093, hsa-mir-361, hsa-mir-4506, hsa-mir-6825, hsa-mir-1225, hsa-mir-6888, hsa-mir-19b-1, hsa-mir-6070, hsa-mir-6739, hsa-mir-3917, hsa-mir-3128, hsa-mir-3180-3, hsa-mir-6741, hsa-mir-6833, hsa-mir-576, hsa-mir-6798,
hsa-mir-6876, hsa-mir-4525, hsa-mir-208b, hsa-mir-616, hsa-mir-2909, hsa-mir-3160-1, hsa-mir-553, hsa-mir-8077, hsa-mir-624, hsa-mir-623, hsa-mir-6501, hsa-mir-3679, hsa-mir-296, hsa-mir-92b, hsa-mir-612, hsa-mir-6851, hsa-mir-6780a, hsa-mir-1301, hsa-mir-4493, hsa-mir-939, hsa-mir-4507, hsa-mir-148a, hsa-mir-4744, hsa-mir-4441, hsa-mir-1245a,
hsa-mir-4999, hsa-mir-4632, hsa-mir-8079, hsa-mir-6894, hsa-mir-3137, hsa-mir-8063, hsa-mir-7847, hsa-mir-1180, hsa-mir-4666a, hsa-mir-3939, hsa-mir-4502, hsa-mir-3909, hsa-mir-7-3, hsa-mir-4295, hsa-mir-142, hsa-mir-4440, hsa-mir-6774, hsa-mir-5006, hsa-mir-4435-2, hsa-mir-762, hsa-mir-3941, hsa-mir-181a-2, hsa-mir-4452, hsa-mir-4644, hsa-mir-6880,
hsa-mir-887, hsa-mir-6753, hsa-mir-636, hsa-mir-141, hsa-mir-21, hsa-mir-4442, hsa-mir-6859-1, hsa-mir-1260b, hsa-mir-4645, hsa-mir-3193, hsa-mir-4734, hsa-mir-4518, hsa-mir-671, hsa-mir-6747, hsa-mir-6853, hsa-mir-3908, hsa-mir-4523, hsa-mir-24-1, hsa-mir-6865, hsa-mir-548aw, hsa-mir-7110, hsa-mir-6862-2, hsa-mir-3609, hsa-mir-6790, hsa-mir-301a,
hsa-mir-4424, hsa-mir-603, hsa-mir-921, hsa-mir-5680, hsa-mir-3140, hsa-mir-5047, hsa-mir-1277, hsa-mir-7114, hsa-mir-4772, hsa-mir-146a, hsa-mir-192, hsa-mir-5588, hsa-mir-3675, hsa-mir-6800, hsa-mir-4487, hsa-mir-8075, hsa-mir-1273c, hsa-mir-6512, hsa-mir-5708, hsa-mir-497, hsa-mir-4499, hsa-mir-365a, hsa-mir-583, hsa-mir-6837, hsa-mir-4709,
hsa-mir-6726, hsa-mir-186, hsa-mir-5190, hsa-mir-551a, hsa-mir-5698, hsa-mir-6722, hsa-mir-378d-2, hsa-mir-619, hsa-mir-579, hsa-mir-548v, hsa-mir-6785, hsa-mir-613, hsa-mir-3146, hsa-mir-3150a, hsa-mir-4655, hsa-mir-1181, hsa-mir-6877, hsa-mir-6742, hsa-mir-10397, hsa-mir-3161, hsa-mir-562, hsa-mir-4804, hsa-mir-4520-2, hsa-mir-628, hsa-mir-646,
hsa-mir-4715, hsa-mir-4677, hsa-mir-4482, hsa-mir-4765, hsa-mir-3153, hsa-mir-1302-8, hsa-mir-6748, hsa-mir-877, hsa-mir-4473, hsa-mir-4438, hsa-mir-3691, hsa-mir-4668, hsa-mir-4496, hsa-mir-185, hsa-mir-6779, hsa-mir-6771, hsa-mir-2276, hsa-mir-4771-2, hsa-mir-4741, hsa-mir-4658, hsa-mir-4533, hsa-mir-4786, hsa-mir-3162, hsa-mir-4774, hsa-mir-6090,
hsa-mir-6895, hsa-mir-181b-2, hsa-mir-12130, hsa-mir-4280, hsa-mir-6862-1, hsa-mir-320b-2, hsa-mir-12119, hsa-mir-3198-2, hsa-mir-5195, hsa-mir-5582, hsa-mir-3199-2, hsa-mir-3180-2, hsa-mir-124-3, hsa-mir-1288, hsa-mir-1237, hsa-mir-1302-10, hsa-mir-1539, hsa-mir-10394, hsa-mir-1843, hsa-mir-3176, hsa-mir-6810, hsa-mir-4521, hsa-mir-298, hsa-mir-586, hsa-mir-12122,
hsa-mir-3188, hsa-mir-339, hsa-mir-378e, hsa-mir-484, hsa-mir-4511, hsa-mir-4766, hsa-mir-6763, hsa-mir-6504, hsa-mir-6732, hsa-mir-7703, hsa-mir-625, hsa-mir-6752, hsa-mir-4802, hsa-mir-7705, hsa-mir-1273h, hsa-mir-6834, hsa-mir-6733, hsa-mir-4512, hsa-mir-4769, hsa-mir-5004, hsa-mir-3155a, hsa-mir-564, hsa-mir-378a, hsa-mir-4749, hsa-mir-1207,
hsa-mir-558, hsa-mir-6854, hsa-mir-4498, hsa-mir-1343, hsa-mir-5787, hsa-mir-2355, hsa-mir-3665, hsa-mir-4714
